Cell type: CD8 T cell, Lung
Species: Homo sapiens
Database: CellMarker 2.0
Papers: COVID-19 immune features revealed by a large-scale single-cell transcriptome atlas. Cell 2021 (PMID 33657410)
Tissue: Lung
Condition: normal

Marker genes (6):
- CD3D (CD3 delta subunit of T-cell receptor complex): experiment (PMID 33657410)
- CD3E (CD3 epsilon subunit of T-cell receptor complex): experiment (PMID 33657410)
- CD3G (CD3 gamma subunit of T-cell receptor complex): experiment (PMID 33657410)
- CD40LG (CD40 ligand): experiment (PMID 33657410)
- CD8A (CD8 subunit alpha): experiment (PMID 33657410)
- CD8B (CD8 subunit beta): experiment (PMID 33657410)
